Relations of Homo sapiens GOLGA8G in curated interaction databases, through Pathway Commons

GOLGA8G interacts with ARK2N (BioGRID) [PMID 33961781]; ATF4 (IntAct) [PMID 25416956, 29892012]; BAAT (IntAct) [PMID 25416956]; BEX3 (IntAct) [PMID 25416956]; BEX5 (IntAct) [PMID 25416956]; CDC5L (IntAct) [PMID 25416956]; COPS3 (BioGRID) [PMID 33961781]; COPS5 (BioGRID) [PMID 33961781]; ERP27 (IntAct) [PMID 32296183]; FAM199X (BioGRID) [PMID 33961781]; GOLGA8CP (BioGRID) [PMID 33961781]; GOLGA8J (BioGRID) [PMID 33961781]; GOSR2 (IntAct) [PMID 25416956]; GPD1L (BioGRID) [PMID 33961781]; HDDC3 (IntAct) [PMID 25416956]; IFI30 (BioGRID) [PMID 33961781]; KCTD6 (IntAct) [PMID 25416956]; LDLR (BioGRID) [PMID 33961781]; LRP4 (BioGRID) [PMID 33961781]; MEOX2 (IntAct) [PMID 25416956]; MOB4 (BioGRID) [PMID 33961781]; MRFAP1 (IntAct/BioGRID) [PMID 25416956]; PDE4D (IntAct) [PMID 25416956]; PDE4DIP (IntAct) [PMID 25416956]; PPP2R1A (IntAct) [PMID 32296183].
GOLGA8G interacts with RAD18 (BioGRID) [PMID 33961781]; ROCK2 (BioGRID) [PMID 33961781]; SLBP (BioGRID) [PMID 33961781]; SLMAP (BioGRID) [PMID 33961781]; SORL1 (BioGRID) [PMID 33961781]; SPAG5 (IntAct) [PMID 25416956]; SSX2IP (IntAct) [PMID 25416956]; STRIP1 (BioGRID) [PMID 33961781]; STRN (BioGRID) [PMID 33961781]; STRN3 (BioGRID) [PMID 33961781]; STRN4 (BioGRID) [PMID 33961781]; STX11 (IntAct) [PMID 25416956]; TCF4 (IntAct) [PMID 25416956]; UBXN7 (BioGRID) [PMID 33961781]; USHBP1 (IntAct) [PMID 25416956]; ZBTB10 (BioGRID) [PMID 33961781].